Disease: Glomerulonephritis
Species: Homo sapiens
Database: DisGeNET, curated associations
UMLS: C0017658
Class: Disease or Syndrome

Associated genes (31):
- AGT (angiotensinogen): score 0.55; CTD; 1 papers
- IL1B (interleukin 1 beta): score 0.55; CTD; 2 papers
- ADM (adrenomedullin): score 0.51; CTD; 2 papers
- PPARG (peroxisome proliferator activated receptor gamma): score 0.50; CTD; 1 papers
- CCL1 (C-C motif chemokine ligand 1): score 0.50; CTD; 1 papers
- CCL7 (C-C motif chemokine ligand 7): score 0.50; CTD; 1 papers
- WT1 (WT1 transcription factor): score 0.42; CTD; 1 papers
- FAS (Fas cell surface death receptor): score 0.41; CTD; 1 papers
- NPHS1 (NPHS1 adhesion molecule, nephrin): score 0.40; CTD; 2 papers
- TNF (tumor necrosis factor): score 0.40; CTD; 2 papers
- ALB (albumin): score 0.39; CTD; 8 papers
- CCL2 (C-C motif chemokine ligand 2): score 0.39; CTD; 1 papers
- IL10 (interleukin 10): score 0.36; CTD; 1 papers
- IL6 (interleukin 6): score 0.35; CTD; 1 papers
- CXCL8 (C-X-C motif chemokine ligand 8): score 0.33; CTD; 2 papers
- IL2 (interleukin 2): score 0.32; CTD; 2 papers
- IL18 (interleukin 18): score 0.32; CTD; 1 papers
- CCL5 (C-C motif chemokine ligand 5): score 0.32; CTD; 1 papers
- IFNG (interferon gamma): score 0.31; CTD; 1 papers
- IL2RA (interleukin 2 receptor subunit alpha): score 0.31; CTD; 1 papers
- JUND (JunD proto-oncogene, AP-1 transcription factor subunit): score 0.31; CTD; 1 papers
- NGF (nerve growth factor): score 0.31; CTD; 1 papers
- DES (desmin): score 0.30; CTD; 1 papers
- CFD (complement factor D): score 0.30; CTD; 1 papers
- ESR1 (estrogen receptor 1): score 0.30; CTD; 1 papers
- CXCR3 (C-X-C motif chemokine receptor 3): score 0.30; CTD; 1 papers
- POMC (proopiomelanocortin): score 0.30; CTD; 2 papers
- CCL3 (C-C motif chemokine ligand 3): score 0.30; CTD; 1 papers
- CCL4 (C-C motif chemokine ligand 4): score 0.30; CTD; 1 papers
- MIR100 (microRNA 100): score 0.30; CTD; 1 papers
- MIR10B (microRNA 10b): score 0.30; CTD; 1 papers
